NCI-H441
Homo sapiens, Harmonizome dataset Klijn et al., Nat. Biotechnol., 2015 Cell Line Gene Expression Profiles

Set type: cell line
Association: gene-cell line associations by differential expression of gene across cell lines
Measurement: gene expression by RNA-seq

High expression (618):
PHF12, LRP6, UPK3BL1, FLJ23867, FAM3C, EHBP1L1, NAPSA, THAP9-AS1, HRH1, MAP3K9, TASP1, CTNNA1, SPTB, DNAH2, POLR2J2, RHBDL2, TXNDC17, FBXO34, MUC4, ALDOA, KCTD5, RELA, ATXN7, LINC01547, GTSE1,
SMPDL3B, ENO1, LINC00342, ODF2L, RAPH1, KIAA0825, TRAF4, NEK8, CDPF1, SPAG5, NAA25, VEZT, POLR2J3, ARAP1-AS2, CYB5A, TLCD1, PRELID2, GPD2, EPHA10, FLJ32255, KAT5, ITCH, NPEPPS, ATL2, MUC1,
TRIM6-TRIM34, GORASP2, ANKRD36C, POLA2, SNORD25, ESYT2, SGMS2, FAM20A, HLA-F-AS1, LINC00674, TMA16, SUPT6H, RAI1, PPP1R12B, GAN, RAB1A, PACS1, EXPH5, SLC60A1, KLHL5, TBL1XR1, PGK1, C11orf16, BLTP2, UBA3,
UBAP1, LINC03040, SNORD4B, CFL1, WASL, SMURF1, POLD3, BRPF3, ACP6, ARAP1, QSOX1, KIF4B, LPP-AS2, CTBP1-DT, SNORA59A, SMURF2, IKBKB, IDS, WFDC3, POLDIP2, MAPK13, HIPK2, ARHGAP10, MIR4690, CEP68,
TMEM53, BAIAP2L1, PCNX3, WSB1, RSF1, TRIM6, MPZL3, ZNF154, C3orf52, EIF4G1, ANKRD13C, SERTAD2, DEPDC1B, PIP5KL1, KCNMB3, ZNF341, MIR4754, TCAF2, USP43, MTERF4, ERAL1, S100A5, DOCK9, RAB1B, METAP1,
SERPINB1, LOC286190, ERRFI1, IL13RA1, TMC5, TM4SF19, CA13, SNIP1, MNMIP1, TRMU, ERO1A, MIR632, MBOAT2, PRKCH, MTG2, MET, AFAP1-AS1, SEMA4B, CRABP2, ASPH, LPCAT1, SPAG4, TXNRD1, B3GNT5, FHIP1A,
SLX1A, TM4SF19-DYNLT2B, RALB, SPAG5-AS1, GRHL1, ARPC1A, SPRED2, DNAH5, GNL3L, SLFN5, DDIAS, LRATD2, LOC100506411, ELF3, CHMP2B, SIPA1, FER1L4, MELK, TOP1, LACTB2, TTC38, SDF2, MOB1B, B4GALT1, NRIP1,
AIRIM, SAMD12, MBIP, ZNF718, SNORD99, ARHGEF19, AAMDC, ALDOC, SUCLG2, PGM2L1, CAB39, DYNC2I1, PTAFR, SLC41A2, AOX2P, ZNF207, MRPL49, DNM3, KCTD10, FNIP2, SNORD103B, SPATS2L, FAXDC2, KCTD21-AS1, SPATA6L,
MVP, GOLM1, CDH3, TTC3P1, KCTD21, CLDN12, EPN2, ANXA2R, SPATA32, GRIN1, ANKRD50, TMEM45B, LINC00662, STAT4, KIF4A, SH3RF1, MRGBP, CFAP251, GALM, SRD5A3, SLC49A3, MARK2, FBXO32, NOL3, OSMR,
CASP6, LOC100130331, DCAF12, CASD1, RGP1, RBM47, PPTC7, ARHGAP27P1, ALPK1, GALNT7, GPX3, STYK1, GTSE1-DT, TOPORS, SPIDR, CD46, VPS37B, MIR4653, ZNF732, LRP5, KLHL2, CAPN1, RAB34, MUC20, PFKFB3,
XRCC2, SLC22A20P, KCNK7, CDCA5, STS, SCNN1A, USP25, CABLES2, DTX2, SLCO4A1-AS1, TSC22D2, EXO5, ACTR2, RCC1, CELF5, PON2, NUMA1, SNORD12, RNF39, MTMR3, THUMPD2, RLF, ZNF571-AS1, KMT5B, CRYBG3,
HARS2, DLG3, NARS2, KPNA6, MYO6, PDCL3P4, TRIT1, SHPK, ATP2A2, PLEKHN1, SLC35F2, LMO7, RAB27B, KCNJ5-AS1, MPRIP, SMU1, LOC100128908, BCL10, TTC9, PUM1, CTSC, DNAJB14, MROH6, ZNF19, ZNF212,
B4GALNT3, RPS3, PPP2R3A, ADK, RPH3AL, LOC100506282, C1orf220, LOC652276, TSR2, PAK1, TMEM192, TRMT2B, MRPL14, BRWD3, HMGB3, KLRA1P, E2F8, KATNIP, NAA40, PDE4C, MTHFD1, PPP6R3, STBD1, LSMEM1, TIAM1,
LOC401010, TCF25, OAT, TMEM86B, DNAAF19, LMTK2, TAF1L, RPGRIP1, RCAN3, MAML2, CCNYL1, TOP1P1, MIR4720, BARD1, MPP7, VMA12, FAM47E-STBD1, MRPL1, PERM1, CTTN, MYO5C, TMEM182, ARHGEF39, LONRF3, LPP,
TMEM144, GCNT2, ZDHHC9, SNORD42A, APP, UBA6-DT, SAP30L-AS1, SLX1A-SULT1A3, ACAD8, IKZF4, JRKL, SGSM2, UNC5CL, CAP1, SF3B2, FUT8, PLS1, TPCN1, GRAMD2B, CCNG2, BAIAP2-DT, ATP2C2, SLC37A3, GALNT18, PFN4,
MAP3K6, CFLAR, MBD4, RNF10, EIF3CL, CAPN2, IL18BP, OSBPL2, PITPNM3, BRCC3, PPP3CA, NECTIN4, LOC100507053, TES, FAM89B, CTNNBIP1, CCDC47, RASAL2, TRIM2, PELI3, LCK, AFDN, USP35, INPP5B, MAP4K4,
XKR9, RPL23A, FANCA, RIPK1, SKAP2, ARFGAP3, ESRP2, ACTR3, UNG, CD109, CLOCK, HK2, ARR3, ATAD3C, PDIA4, CTH, SCARF1, CFLAR-AS1, VPS9D1-AS1, TBC1D3, ANXA1, ARRB1, HCG27, RBM41, KLF10,
CNTF, SNORA50C, IL20RB, SREBF1, NAV2, ITGB2, NSF, PTPRJ, ARLN, MRTFB, RUNX1, RNF38, LOC100506325, APEX2, ARPC1B, XIAP, FGD6, TMEM165, EYS, ZSWIM6, SNORD42B, LOC100129216, AP3M2, AKAP6, KCNMB4,
SLC5A3, ANKRD13C-DT, GJA9, ARFIP1, TCEAL1, SDC4, CNOT8, TRIQK, ZNRD2, NAPEPLD, CHIC1, RAB27A, CTNND1, SART1, CFAP96, GOLPH3, MBOAT1, PDIK1L, MIR3605, ALKBH8, AP1S3, FRK, C1orf116, ARHGEF26, FLOT2,
AGFG2, NPPA, PEX10, TTLL11, LOC100133315, SNORA16A, KANSL1, C11orf68, C1RL, CYB5R5, IQCC, CACNB1, LARP1, APTX, EIF2AK2, SLC25A43, BAG3, COA4, RARG, OGFRL1, PLD2, MIR93, NSMCE1, ATP13A2, CDCA8,
WDHD1, FBXO33, TRMT10A, ICAM1, PRR5-ARHGAP8, TMF1, ABCA11P, LMNB1, HDAC3, RAB40C, BRCA1, TK1, MOCOS, TMEM63A, CRYBG1, TOP6BL, FAM222B, CEACAM19, NOL6, DCDC2B, TMX2-CTNND1, PDP1, CMTM4, CPLX1, DRC10,
NOS3, MIR210HG, M1AP, GTF3C2-AS1, CELSR1, DDI2, MSMP, CPNE2, GALNT6, FAM111B, PRSS8, CATSPER1, PGGHG, TRIM25, NBDY, LDLR, RAD21-AS1, DPP3, CDC42EP3, PLK4, LYN, GABPA, SNORA63, ZNF833P, GNA15,
DOC2A, MYH9, TP53I3, METTL18, FANCL, CHAF1B, CTSW, PROCA1, MAN2A1, JDP2, MFSD8, LOC440434, MIR943, PPP4R2, RBL2, ARRDC3, NUBPL, ARHGAP44, ALCAM, LOC646626, GFPT1, VDR, HMGA1, ENTPD3, PAGR1,
NELFA, PROB1, TMEM51-AS1, MIR25, NT5C2, CCDC24, EXT1, MAN1A1, HNRNPA1P10, MKNK2, UTP23, PLS3, FCHO2, CEP70, NDEL1, NIPAL3, RANBP9, TMEM120B, PSMD6-AS2, ZNF876P, FSCN2, GNPNAT1, NAMPT, MDFIC, THAP12,
DCUN1D1, SLF1, RAB30-DT, POLR2H, SUMO3, ZNF726, TIPARP, NAF1, FAM86C1P, INTS4, KLHL36, SYNJ2BP, MAGIX, VEGFA, TMUB1, ZNF578, MMD, TSPAN5

Low expression (730):
PUS7L SCAF11 ARID2 ATXN7L1 PPARGC1B STAT5B UQCRQ YAF2 NTPCR LGALSL TBC1D1 VPS16 HINT1 ATP13A1 RIPOR1 UQCRFS1 TEX2 PPHLN1 APH1B FKBP1A-SDCBP2 ANO6 SYCP3 HSPA4 PXMP2 NDUFA13
OXCT1 CHST7 PLEKHA8P1 IDH3B PPIL6 KDM2B FKBP1A FNIP1 SORT1 CCDC50 ARSG FASTKD5 COX5B MRPS26 TBC1D20 TMLHE NNT ASRGL1 NXPH4 PSMF1 LRFN1 TGFBR3 MESP1 CILP2 ZCCHC3
TRIR DCAF8 SYNGR3 CRLS1 C15orf61 UAP1L1 ADO GPR137B DDRGK1 RAG2 KIF9-AS1 UBE2Q2 SLC16A6 SEPTIN8 CHPT1 TACC1 SNORD98 NDUFS3 MKKS PRPH FGD5 TMPRSS6 RBCK1 CTU1 USP42
COX5A FHIP2A ACADS TMEM64 TMEM160 MSX1 DNM1 GAREM2 MACROD2 ZCCHC10 ETV2 RFK C5orf15 INAFM2 MRPL41 CSNK2A1 COL16A1 MATN2 SLC16A1 BLMH UBOX5 PECR SLC4A1 RAB8B RNF157
ENO3 PAOX ABHD6 PHGDH KLHL42 PIGH TTLL7 VDAC1 SMPD2 HOXA-AS3 PTPRA FABP5 FAM43A ROBO3 DZIP1L RIMKLB MALINC1 ITGA9 SLC30A4 GNRH2 TRMT6 CSTPP1 SPEF1 GRK4 ODAD4
PCED1A ACAA2 SLC2A6 PGBD1 LOC401068 WNT2B SCARB1 RBM26-AS1 DLG4 MAN1C1 GTF2IRD1P1 CACHD1 TTC7B POLR2I C12orf75 HOMER2 ZDBF2 FUT4 NOP56 PPIA IFNGR2 TMEM74B RNF8 COX6B1 PANK2
JUND PRKD3 MAP3K15 FMNL2 INTS15 ZNF343 SMC1B LTBP1 TPGS1 NAPA PIWIL4 GLIPR2 TMEM268 MRPL34 LRRC8C TMEM147 IRF2BP1 ADGRA2 RSPH9 UBQLN1 CREB5 ZCRB1 RAPGEF4 HOXC6 CYP2U1
ITPR2 CAMK2B TMEM230 USP14 ZFAND4 LYSMD2 NATD1 SCN8A MIR4701 RBAK GFOD1 EVL LOC100506469 GAS6 RETREG1 PEPD CDK13 SLC18A2 RCAN1 LARP6 PLD6 GRIP1 GSTM4 ATRN ATP2A3
RBAKDN GPRC5B MTCL2 FAM81A ANK1 BAMBI NIM1K GFOD2 ULBP1 SAT2 APOO CDC25B ERP44 PLEKHO1 GAS6-AS1 SNORD67 KIF3A GSTM3 PHF7 MRAS SNRPB SIRPA PTGFRN ADA NFU1
TRAF5 AUP1 KANSL1-AS1 FRMD3 SMAD6 SNORD86 HSPH1 RNF157-AS1 PREB FKBP1B PEBP1 PREX1 AFG2B MPV17L2 IDE TSC22D1-AS1 RPS27L SKOR1 IRGQ SCN1B CPQ CREM NSFL1C WDR35 IMPDH1
SGPP1 CHCHD2 CERS1 RNF216 BEND7 EIF1B SCD5 LINC01140 SKIDA1 RPP38-DT TIMM50 IGIP TOR1A ATP5MC1 ACE LAG3 RTCA CRACD TRAF6 AMOTL1 CAAP1 LINC00294 SLC23A2 SHISAL2B ATP5F1D
MTMR10 CLIC4 ARPC5L TRAPPC5 PSMD8 RNF114 GDF1 RANBP10 DMTN ZBED3-AS1 C2orf42 NFE2L3 RASL11B BTG2 EID2 AP4B1 EIF5A2 WNT10B CABYR SLC22A5 NDUFA11 NPL CCDC136 AP3S2 KCNQ1
TBCB CSGALNACT2 RORA PDHX TAF10 ITPK1 FSD1L AFG3L2 HIGD1A CHN2 HSD17B10 MIR564 DR1 HS1BP3 PLCE1 FSIP1 TTL GATA2 LYRM7 NDRG2 DDX56 UBE2S ATP5MK UNC5B GPR176
GNAZ FCGBP BEX3 KCTD17 TFDP2 PTGS1 ZNF853 HCCS RASA3 FAM169A NICOL1 TYSND1 SLC2A13 ZNF81 MIR1182 ADCY6 SETX ULK4 TET1 COPE UBOX5-AS1 RBM26 RIC8B LANCL2 HUS1
RASSF2 OAF SOS1-IT1 LOC728613 TMEM229B HDGFL3 PAX6 PSMB7 MTG1 ANXA6 ARMH4 JOSD2 VASH2 RFTN1 RHBDD2 CPEB4 KLHL25 PIK3AP1 URM1 HACL1 DUSP8 STC2 N4BP3 CIBAR1 KIRREL2
SLC26A2 SLC25A18 MAP3K12 PPM1H DLL3 UBA52 EIF3K RSPH1 ANKH KLHL7 PDCD7 PLCB4 SELENOS CHST12 VSIG10 COXFA4 STAT5A ZNF575 CCDC157 DGLUCY MAPK8IP1 DCAF10 PLAA TRERF1 AMIGO1
MIR630 MCOLN1 PPP3CC NDUFAB1 FGFR3 OXTR IFTAP SIMC1 DIXDC1 HIGD2A RBAK-RBAKDN MYPOP PCNA MAPRE2 NEK3 ITGA2B UCK2 SEPHS1 MACROH2A2 ARL8A PSMA4 PODXL2 REEP2 FBXO27 SOCS1
CENPV UBL5 INPP5A ZNF358 ZMIZ1 RARRES1 UNC79 UBE2M FOXN3 STRIP1 IGF2BP1 FGF7P3 TCEAL9 IFT172 FN3K ZNF703 TNFRSF1B MFF CRY2 LRRC75A CERS2 FASTKD4 AFAP1L1 POTEF RAB3IL1
CEL LUC7L CDADC1 IQCH-AS1 FEM1A SLC26A10P ELOF1 PCNA-AS1 FADS3 FAM89A ALDH16A1 MPLKIP OSBP2 NGFR MCM8 FBXO43 GLT8D2 ID2 CACNA1C PARP11 NKPD1 PKD1L1 TYMSOS MFAP3L DDX49
FEM1B SYNE3 SYN1 TCP11L1 NSMCE3 DDHD2 ANPEP WIPI2 TMEM183A RMC1 OXA1L REX1BD SMAD9 GCSHP3 DPH3 FUZ SUGCT RASGRF2 CCNB3 NOP10 CLUL1 RRAGA ZBED3 PDHA1 GEMIN8
UBE2F-SCLY GOLGA7 ZNF619 AP4B1-AS1 LSM1 ZRSR2 GMIP BOLA2B LSM14A MED19 JAGN1 SIM2 ERVK3-1 SLC7A8 HOXA3 PGCKA1 MSANTD2 NDUFA8 ATP5MC3 DNAJC1 RBM18 ERO1B JAZF1 GFI1 RAD50
GJC1 WHRN CDC14A TIMM10B ICA1L SAP30L WDR18 NUDCD3 WASH7P ST3GAL2 TCP10L RNF216P1 PROX2 MIR658 RNASEK-C17orf49 LOC642361 SRXN1 PEAK1 TOMM7 NFIX SAMD14 SLC25A34 LIX1L SEPTIN5 YJEFN3
C19orf53 DLX2 WDR83OS SNPH MAP1A TIGD6 LOC202181 SGCB LOC554249 PMS2CL RBBP9 MTFMT MIR1915HG PTPN9 ABCD1 PTRH1 B9D2 XRN2 LOC439994 SIRT2 PTPMT1 SEC16A CCT6A COPZ2 MIEN1
STK4 SCARNA2 TUBB6 CITED1 PLEKHA4 EMC7 INKA2 RPSAP9 IER5L POU6F1 SEPTIN4 CYCS LAMTOR5 TSSK6 RAPGEF6 C1orf56 TP53RK INVS LBH USF2 SEPT5-GP1BB ATP6V0A2 API5 HERC1 MDH1
GNG5 VPS28 BHLHE41 LOC286367 ARHGEF11 SCARNA17 MYEF2 DNAJC24 FAM171B HTRA2 CYBRD1 KRABD3 TMX4 FGFR1 CAPN7 DIRAS1 BID TMEM242 CENPB TP53INP1 SLC35G1 BMERB1 SERPINE2 TPP1 KCTD1
B4GALNT1 TSNAXIP1 APBA3 PCSK6 POP4 CEP76 GPR161 LAMB1 IMPA1 FBXO22 EIF4E3 TTC33 PSMC4 ADGRB2 TIAM2 DAGLB CD44 HSPA12A UBL7 PIAS1 ANXA5 SLC12A4 XXYLT1 PTCH1 FAM174C
PRDX6 SYNGAP1 GRINA IDH2 RNFT1 POLD2 SURF4 SCARA3 ZNF579 CEBPB HACL2 VPS33B RRAGD GXYLT1 THAP2 NEURL1 SAAL1 WDR47 TMEM60 CPT1B UNC45A URGCP-MRPS24 APLN WSB2 ASIC1
TOB1 SRRM3 LEPROTL1 PPT2 BLOC1S3 MAVS FOXP3 MLLT11 RFLNB CLPTM1 LOC284023 P2RX5 CHSY1 ATE1OSP BACC1 GSDME PSMA2 CELSR2 SLX4IP WNT5B AKAP12 SPA17 IPO13 SMG1P7 INSRR
PLPP5 PARVB STOX1 PPM1E PLCG2 IMP3 EPOP ZNF581 ASAP2 TCF7 SCML1 PSMB4 SPCS1 CRPPA ANTKMT NCBP1 RAP1GAP2 ABHD17B IL11 SLC24A5 GNB4 FTSJ1 ALG2 LIMD2 FBXW2
BRF2 ZNF460 EMC4 MIR497HG PITX1
